CAA codon-amino acid adaptor activity
Nakaseomyces glabratus CBS 138, Gene Ontology annotations

A triplet codon-amino acid adaptor activity that recognizes a CAA codon.

Identifier: GO:0033427
Parent terms: is a triplet codon-amino acid adaptor activity
Aspect: molecular function
Evidence codes: ISM sequence model; ISO sequence orthology

Genes annotated directly (7):
- tQ(UUG)1 (tRNA-Gln): enables, ISM PMID:9023104
- tQ(UUG)2 (tRNA-Gln): enables, ISM PMID:9023104
- tQ(UUG)3 (tRNA-Gln): enables, ISM PMID:9023104
- tQ(UUG)4 (tRNA-Gln): enables, ISM PMID:9023104
- tQ(UUG)5 (tRNA-Gln): enables, ISM PMID:9023104
- tQ(UUG)6 (tRNA-Gln): enables, ISM PMID:9023104
- tQ(UUG)7mt: enables, ISM PMID:9023104; ISO PMID:12527359
